# negative regulation of cell cycle process

Organism: Homo sapiens
Source: Harmonizome dataset GO Biological Process Annotations 2025
Set type: biological process
Association: gene-biological process associations from curated gene annotations
Measurement: association by literature curation

Any process that decreases the rate, frequency or extent of a cellular process that is involved in the progression of biochemical and morphological phases and events that occur in a cell during successive cell replication or nuclear replication events. (Gene Ontology, GO_0010948)

Genes (37):
ZFYVE19, SKA1, VPS4A, HLA-G, FOXO4, TP53, FBXO43, DUX4, WAPL, DMRT1, POC5, NANOS2, TERF1, TOM1L1, BMP7, TOM1L2, AURKAIP1, BMP4, FBXO5, DAB2IP, KIF25, CHMP4C, ESPL1, SMARCA5, AURKB,
TERF2, CHMP2A, E2F7, NME6, E2F8, GPER1, PPP1R10, NEK2, BAZ1B, SKA3, CHEK1, APBB2

Link: http://amigo.geneontology.org/amigo/term/GO:0010948
